Gene set: MP:0003037 increased myocardial infarction size
Species: Mus musculus
Database: Enrichr library MGI Mammalian Phenotype 2017
Set type: genes associated with a phenotype

Genes (21):
Il10, Tgm2, Nos2, Nol3, Thbd, Sod1, Hmox1, Apod, Nt5e, Becn1, Kit, Mydgf, Ywhaq, Tsc2, Gdf15, Lims2, Gsk3b, Mapk1, Prkce, Fgf2, Stat1
